Set: liminal alar domain of m1
Species: Mus musculus
Database: Enrichr library Allen Brain Atlas
Set type: genes expressed above or below the brain average in a brain structure
Resource: http://www.brain-map.org/

Up-regulated or higher (301):
Drc3, Grpel2, Itgad, Hcrtr1, Tmx1, Hltf, Crybb2, Nid2, Ildr1, Il1rl1, Lefty2, Ugdh, Rnd2, Cetn1, Rnd1, Ppm1n, Liph, KIAA0930, Pip5kl1, Tm4sf20, C12ORF29, Cgn, Ang, Ikzf4, Aspn,
Peg10, Dnajc27, Lamp3, Hp, Abhd15, Plch1, Ece2, Cd83, Ddx60, Tm2d3, Plcxd3, Mapt, Pmvk, Mfng, Fam89a, Adam2, Ebf1, Zfp521, Nrg3, Tmem154, Oprl1, Slc24a4, Cygb, Icmt, Amtn,
Actl7b, Or1j1, Lpin1, Dlec1, Cacna2d2, Grin2d, Rtel1, Sncg, Slc18a2, Bend6, Cdhr4, Th, Aqp8, Map4k2, Lmo1, Adgrv1, Npff, Eml2, Plekhb2, Rassf1, Ndn, Ugt2a2, Cd36, Zfp580, Cubn,
Ppie, Cxcl2, Cryba1, Clu, Cul4b, Gch1, Msto1, Lrrc43, Msc, Hspe1, Xrcc3, Arl10, Espnl, Pcnp, Pafah1b3, C1ql2, Fcrl1, Bmp4, Irak3, Col4a2, Irf6, Airim, Sema3f, Micos10, Trim66,
Baiap3, Rfx7, Nova1, Vmo1, Stag3, Pnpla6, Mybph, H2ac15, Pcca, Hectd2, Ephb1, Lrrc61, Prss21, Phb1, Zbtb11, Vwa5b2, Fign, Rwdd2a, Dync2h1, Pi15, Ephx3, Bnipl, Polr2m, Opalin, Stx16,
Sri, Arrb2, Lrr1, En1, Carmil3, ZNF502, Crebl2, Stk33, Irx2, Nid1, Crebzf, Rhoj, Cdhr2, Neurl2, Dsg4, Tspan6, Sntb2, Unc5cl, Ddx4, Adamts3, Asb1, Ascl1, Qrfpr, Hoxb13, Col11a1,
Adra2b, Fam3c, Rit2, Grem2, Podxl2, Dmbx1, Mastl, Hexd, Ankrd24, Pcdhac1, Spin4, Lrrc47, Ltbp3, Tmx4, Npas1, C16ORF70, Fam149a, Mmp27, Ankrd55, Inpp5f, Cdc14b, Nap1l3, Endod1, Anxa10, ZNF726,
Hycc2, Tubgcp3, Cxcl5, ZNF358, Slc8a3, Vav1, C9ORF9, Igbp1, Med1, Prkra, C3ORF67, Vwa3a, Scgb3a2, Hjurp, Adss1, Htr2c, Foxj1, Gsto2, Nsun6, Trpm1, Or10q1, Ogfod1, Gpr20, Aldoc, Renbp,
Lmln, C1ORF189, Ninj2, FAM127C, Pwwp3a, Cstb, Mob3a, Apoc4, Cth, Phex, ZNF267, Spata18, Wrn, Comtd1, Kcnk9, Mboat1, Bbs4, C15ORF40, Nrl, Awat2, Exd1, Chaf1b, Limk1, Doc2a, Ccl28,
Gpc5, Mpl, Sh2d7, Chat, Acat2, Slc26a5, Nol7, Nrsn2, Ebf3, Ppm1a, Acss2, Rab34, Slc6a11, Tprg1l, Pigl, Slc6a4, Cldn7, Ubl4b, Gpr183, Angptl3, St3gal6, Epha8, Nexn, Slc12a2, Tas2r146-ps1,
Ftmt, Rcan3, Pcdh11x, Bnc2, Unc45b, Cfi, Postn, Tmem67, Tcf7l2, Bcas1, Cartpt, Nfkbil1, Ttpa, Ppil6, Abcb10, Cdc7, Col16a1, Wwp2, Fam170a, Ddc, Prmt2, Gmps, Aldh1l1, Cstf2, ZNF483,
Slc17a6, Cachd1, Tlr3, Ap1m2, Calcr, Dop1a, Ampd2, Tm4sf1, Nr2e3, Asl, Ucn, Ubfd1, Nt5c2, Ube2j1, Lrrc24, Ngb, ZNF23, Invs, Taar5, Phlpp2, Mos, Ccdc78, Il27ra, Prdx6, Klhl1,
Nsmaf

Down-regulated or lower (300):
Abhd12b, Abhd2, Acadm, Acer1, Acmsd, Acot9, Acsl4, Actbl2, Adamts18, Adamts6, Adgrg3, Adora1, Agfg2, Akap13, Aldh16a1, Aldh6a1, Alg10, Alkbh1, Alpk1, Alpk2, Alx3, Apol6, Arf6, Arhgap10, Atad5,
Atf6, Atp10a, Auts2, Azin1, B3galt1, Bag4, Batf2, Bcl7c, Bcl9l, Birc5, Blvrb, C19ORF57, C1ORF74, C20ORF24, C2ORF68, C3ORF38, C4ORF51, Ca5b, Cables1, Camk1g, Cpb2, Carm1, Ccdc122, Ccdc28b, Ccdc38,
Ccdc86, Ccr5, Cd28, Cd3e, Cdc14a, Cdc73, Cdk19, Cebpe, Cela2a, Cep152, Cep57l1, Cetn2, Cftr, Chml, Chmp2b, Chrm4, Ckap2, Clcc1, Cmpk1, Cntd1, Cplx3, Cpne2, Ctbs, Ctdspl, Ctnna2,
Ctnnd1, Ctnnd2, Cyp24a1, Cyria, Dars2, DAZ2, Ddah2, Ddit4l, Ddx3y, Dhx33, Dhx40, Dlgap3, Dydc1, Dzip1l, E2f7, E2f8, Efna5, Eif4enif1, Eif6, Etfdh, F11r, Fam162b, Fam98b, Far2, Fezf1,
Fgf8, Fgfbp3, Fosl2, Foxf1, Foxk1, Foxl1, Foxs1, Fscn3, Furin, Fuz, Galk2, Gba2, Gcnt1, Gmeb2, Gpr22, Gpr45, Gpx1, Grhl1, Grik4, Gsg1l, Gtf2h1, Gtf3c4, H3c8, Hand1, Hbp1,
Hdac9, Hivep3, Homer2, Homer3, Hrh1, Hyal3, Ifne, Ikzf3, Il22ra1, Il6, Inhbe, Inmt, Itpripl1, Kcnmb4, Kctd20, Kctd21, Kctd6, Klhl10, Klhl15, Kng1, Kprp, Krt28, Krt71, Lancl2, Larp1,
Limd1, Lipn, Lmo7, Lmx1a, Loxl2, Lrrc30, Mageb1, Manbal, Maoa, Marco, Matn2, Mcm4, Mid1, Mier2, Mlec, Mmrn1, Mnd1, Mnx1, MORC2, Mrps23, Msh4, Mtmr9, Nab2, Nagk, Ndp,
Neurl4, Nmt2, Notum, Npy2r, Nr2c2ap, Nras, Nrg4, Nsmce1, Nuf2, OR1S1, Orc5, Otol1, Otulinl, P2ry6, Pak2, Pcdh8, Pcdha2, Pcdhgb6, Pcgf6, Pcif1, Pggt1b, Phf21b, Phf5a, Plscr4, Poli,
Polr2g, Polr3e, Ppdpf, Ppfia2, Ppp1r3g, Prkab1, Prrx1, Psmd8, Ptger4, Qrfp, Rabgap1l, Ralgps2, Ramp3, Rbmx2, Rem2, Retreg1, Rgs12, Rnf121, Rnf167, Rnf182, Rpia, Rpl18a, Rpl3l, Rreb1, Rtl3,
Rtn4rl1, Rybp, S100a13, Scnn1a, Sec24c, Seh1l, Sema3a, Sertad2, Sgo1, Sh3bgrl, Sim1, Ski, Rfc1, Slc22a3, Slc30a4, Slc3a2, Smg5, Snx31, Socs2, Son, Sorcs2, Sp110, Spn, Srp68, Stat4,
Stk3, Strc, Sult1c2, Sycp2, Syt14, TAS2R41, Tbc1d23, Tbl1x, TCTE3, Tgfb1i1, Thnsl2, Thyn1, Tiam2, Tm2d2, Tmem114, Tmem168, Tmem39b, Tmem9b, Tmtc1, Tor1a, Trp53inp1, Tsen34, Tssk3, Tssk4, Tusc2,
Uba7, Ubxn6, Ucp2, Uevld, UGT2B10, Unc119b, Urb1, Usp16, Usp3, Vegfd, Wdr76, Wee2, Wnt3, Ybx1, Ythdc1, Zbed3, Zbtb35, Zcchc3, Zdhhc24, Zfp148, Zfp518a, Zfp637, Zfp672, Zfyve1, ZNF362
